Gene list: KMS-20
Species: Homo sapiens
Database: Enrichr library DepMap WG CRISPR Screens Broad CellLines 2019
Set type: genes whose CRISPR knockout reduces the fitness of a cancer cell line
Resource: https://depmap.org/

Genes (452):
AAAS, ABAT, ABCG1, ACTG1, ADSS2, AFF4, AIP, AKIRIN1, ALDH18A1, ALG12, ANKRD54, ANKS6, ANP32E, AP1M1, API5, APOC1, APRT, ARHGAP45, ARID3A, ARMH3, ARPP19, ASB16, ASF1A, ASF1B, ATP1B3,
ATP2C1, ATP5PB, ATP5PO, ATXN2L, ATXN7L3, BAZ2A, BCL2, BICRA, BIRC6, BNIP2, BOLA2, BORCS8, BRAT1, BRD2, BRD8, BRIP1, C11orf58, C19orf38, C1QTNF1, CAB39, CABIN1, CAD, CAND1, CARM1, CASC3,
CBFB, CCDC51, CCNC, CCND2, CCNL2, CD1C, CD1D, CDC25A, CDC25B, CDC42SE1, CDCA3, CDK2AP2, CEACAM16, CEACAM6, CEPT1, CERCAM, CERS2, CFAP126, CFB, CHD7, CHKA, CHTOP, CLCC1, CLPX, CNPY2,
COMMD8, COP1, COQ5, COX10, CPAMD8, CPAP, CPD, CPEB4, CPNE6, CR1L, CREBBP, CS, CSPG4, CTC1, CTU1, CYP4F11, DCAF6, DDIT3, DDN, DDRGK1, DDX19B, DERL2, DET1, DFFB, DHX29,
DLST, DMRTA2, DNAAF5, DNAJA1, DNAJA2, DNAJC30, DNAJC7, DOCK6, DPH1, DPH2, DPM1, DPM3, DTHD1, DUSP22, EED, EGLN2, EIF5AL1, ELOA, ELOVL1, EML2-AS1, EMSY, ENPP7, ENSA, ENTREP3, EP300,
EPC1, EPC2, ESPN, ETV3, FADD, FAM86C1P, FBXL12, FBXO7, FBXW11, FCGR2B, FCGR3A, FCRL6, FDX2, FGFBP3, FIS1, FITM2, FLII, FOXA2, FOXK1, FOXL2, FOXM1, FURIN, GABPB1, GADD45GIP1, GATAD2A,
GATC, GCH1, GFPT1, GLS, GNA11, GNPNAT1, GOLGA6B, GOLGA6L10, GOLGA6L6, GOLGA7, GOLGA8R, GPI, GPS2, GTF3C3, H1-4, H2AC14, H2AC18, H2BC15, H2BC21, H4C12, H4C15, HERPUD1, HES2, HK2, HLA-A,
HNF1B, HNRNPA0, HNRNPAB, HROB, HSD3B1, HSD3B7, HSPA6, IER5, IGDCC3, IGF1R, IKBKB, IKZF1, IKZF3, IL6R, INS, INTS12, IRF1, IRF4, IRS1, ITLN2, ITPK1, IWS1, JTB, JUNB, KAT2A,
KCNG1, KDM1A, KHSRP, KLHDC3, KMT2A, KPNA2, KRAS, KRT32, KRT6A, KRTAP10-9, KRTAP4-7, KRTAP5-9, KRTCAP2, LAMTOR1, LCE3A, LDLR, LEMD3, LHX4, LIAS, LIN54, LLPH, LPAR2, LSM10, LST1, LTAP1,
LYRM2, MARCHF5, MBD2, MBNL1, MCRS1, MDC1, ME2, MEAF6, MED13L, MED15, MED16, MED24, MED25, MED27, MED31, MEF2C, MEN1, MGAT1, MIB1, MIER3, MINDY1, MINDY2, MLLT10, MNT, MOK,
MORF4L1, MPZL1, MRPL37, MRPL46, MRPL48, MRPS28, MRPS30, MSL1, MSRB1, MTA2, MTRNR2L1, MUC20, MYCBP, MYG1, NAMPT, NCOA3, NCOA5, NDUFB3, NDUFB7, NDUFS8, NECAP2, NFKB2, NFYA, NIPBL, NMNAT1,
NPIPA5, NPIPB5, NPIPB6, NPM3, NSRP1, NUP37, NUP50, NUP58, OAZ1, OGDH, OR10C1, OR1E2, OR2A1, OR4N2, OR6C6, OSBP, OXA1L, PABIR1, PAGR1, PAXIP1, PDCD6IP, PDS5A, PEX11B, PFKP, PGP,
PIGM, PMM2, PNISR, POTEH, POU2AF1, PPCDC, PPIAL4D, PPIAL4G, PRDM1, PRDX1, PRKAA1, PRKAA2, PRPF39, PRSS50, PRUNE1, PSME3, PSMF1, PTMA, PTTG1, RAB18, RAC3, RAD1, RANBP1, RANBP3, RASD2,
RBM15, RBM5, RBX1, RCC2, RELA, RELB, RERG, RFFL, RFK, RFWD3, RFX5, RFXAP, RMND5A, RNASEH2A, ROCK1, RPS10, S100A12, S100A2, SDHAF1, SFR1, SGPP1, SH3GL1, SHE, SKAP1, SLBP,
SLC16A1, SLC20A1, SLC2A1, SLC33A1, SLC35G6, SLC38A2, SLC3A2, SLC4A1AP, SLC4A7, SLC5A3, SMAD7, SMARCA5, SMARCD1, SMG8, SMUG1, SNRPB2, SP1, SPTSSA, SRD5A3, SREBF2, STK11, STN1, STX4, SUPT20H, SUPT7L,
SUZ12, SWSAP1, SYVN1, TADA1, TADA2B, TAF12, TAF13, TAF3, TAF4, TAF5L, TAF6L, TBP, TCF3, TGDS, TLE3, TMCO1, TMEM161B, TMEM223, TMEM64, TMEM97, TMT1A, TPM4, TRIM49C, TRIP12, TRIT1,
TRNAU1AP, TSACC, TSC22D2, TYMS, UAP1, UBALD1, UBALD2, UBE2J2, UBE2K, UBE2Q1, UBE4B, UBIAD1, UBL7, UCHL5, UMPS, UNC79, UQCR10, USE1, USP17L5, USP22, UXS1, VCPIP1, VPS16, VPS4B, VPS52,
VPS54, WASHC3, WHAMM, XBP1, XCL1, YJEFN3, YTHDF2, YWHAZ, ZBTB37, ZC3H13, ZDHHC5, ZEB1, ZFAT, ZFR, ZNF100, ZNF133, ZNF273, ZNF296, ZNF335, ZNF506, ZNF675, ZNF683, ZNF714, ZNF728, ZNF771,
ZNF792, ZSWIM7
